# Spinal muscular atrophy

Organism: Homo sapiens
Source: miEAA, MNDR precursor

microRNAs (1):
- hsa-let-7b
